NEUROG3 (neurogenin 3)
Homo sapiens, ChEA3 tissue library, liver

Content: genes co-expressed with the factor in samples of this tissue

Co-expressed genes (300):
RP11-811O14.1, GPR15LG, ERICH4, CDH16, EDC3, RP11-644F5.15, GPR50, MACROD2, RAB42, LIPM, CSTP1, RP11-366M4.8, FAM131C, LINC03040, REC8, DPEP1, PALM, FABP3, NTSR2, CBLN2, ANO3, HSD3B2, IRX6, NRN1, ANPEP,
SSTR3, RP11-5P18.10, ONECUT1, PAQR8, LGALS2, SLC13A2, USH1G, SLC6A20, AC009480.4, RP1-169I5.4, LRRC75A, FXYD2, MYOM3, AVPR1B, HS3ST2, ADAMTS9, HEG1, ACTG1, WT1, DHDH, PTGIS, HSD11B2, ACO2, ALDH3B1, GUCA1C,
ATP5PBP4, CADM3, AVP, SULF2, TMEM198, RASGEF1A, PAPLN, RSPO1, SLC34A3, GLI3, RP11-158N24.1, TRAV33, TAFA3, WNT4, NDN, SMIM24, TNFRSF1A, MKNK2, ADRA2A, IGSF10, MYO7B, PTPRQ, CDKL2, SLC5A1, KCNJ4,
SRPX, TMEM187, VGLL4, ENTPD2, DBX2, CDHR1, ST3GAL5, PDPN, NAA35, AC073869.2, PLAAT5, BNC1, VPS35L, OR11I1P, GPR143, TCN2, VWA7, DOK5, ZFPM2, KCTD8, SLC35B4, AC007560.1, SNRPCP17, TMEM141, GAL3ST1,
GPNMB, NAP1L4, CLMB, C7, DES, CTSB, PITPNA, ALDOC, CTD-2233C11.3, USP9YP26, LGI2, WARS1, KCNH6, MMP24, MRPS15, CDCA7L, PRKD1, TATDN2P3, DOCK11, RP4-560B9.4, PDE1A, DCLK1, VSTM2L, ANK3, CARS2,
RPL21P133, IFI16, VAMP3, RP11-43P8.2, ALOX15, CTD-2015H6.2, SMTNL2, ITGA8, SLC51B, RP11-323I14__A.1, NACA, ITPK1, CIDEC, SPON1, SLC6A8, EIF4A2P5, GXYLT2, HOXD8, TNFSF13, CCDC140, HEXA, TBC1D1, HPCAL1, BCAR1P2, ANXA13,
PLK2, NPC2, LCMT1, RP11-489C13.1, AMHR2, UPK3A, CPXM1, CAPN6, HNF1A, VSIG4, KCNS1, GPR153, RGL1, CCNI, HSPB7, RP11-428I12.1, RPP25, RPL36AP40, COX5BP6, DHFRP2, RP11-478H13.4, TMEM61, DAB1, HKDC1, RNPS1,
CDY22P, BOC, RUNX1T1, RP13-619I2.2, TPBGL, BNC2, TAF11, AC079987.2, RPL26, NDUFB11P1, GJB6, RP11-364P2.2, RAB7B, MAPKAPK2, SPATA8, LRRC47, AGTR2, ROR1, CAND2, KCNIP1, MS4A4A, PDGFRA, RBM45, CRTAP, WFDC5,
CCT2, AP2M1, SARS1, EDNRA, RARRES1, SNX17, SEL1L3, AK1, NOB1, PNLIPRP3, ST6GALNAC4, PDGFD, SNRPD2P1, MRPS16P1, PRUNE2, PKHD1L1, MGAT4B, AC007192.4, CST5, ACE2, GNPDA1, HOXD11, LMO4, FZD1, MTND2P17,
MYC, DEAF1, EN1, ALDH1A3, TNPO3, MN1, SLC26A3, KBTBD11, TTC23, MAT2A, LRFN5, YY1, ATG7, INTS6P1, TBC1D3H, SIGLEC8, RPS6KA2, SGCG, UBE2I, IL21, DCX, UAP1L1, OSR1, MAPK6P2, GNS,
GALNT9, DDIT4L, PSAP, ATP5F1A, MAGEL2, TMIGD3, CTD-2037K23.1, CFL1P3, ADAMTS15, NXPH4, COX15, MYF6, RPL13, RBP2, ATP6V1H, ITPKA, STK24, ATP6V0D1, DNTTIP1, ADSL, CES2, TLX3, KLHL4, SLC12A8, TNFRSF8,
SLC43A2, HTRA1, RP11-803B1.2, ARHGDIA, RRAD, SAP30BP, TTLL1, CRACD, RASL11A, MRPL53P1, EGFL6, OR4A47, BRINP2, ADAMTS3, TNFRSF9, GNA11, ILDR2, MAP1B, VDAC1, TRIB3, HHLA2, ZNF444P1, RP11-305O4.2, GPR137B, G6PC3
